Gene set: SNUC2A
Species: Homo sapiens
Database: Harmonizome dataset CCLE Cell Line Gene Expression Profiles
Description: disease: colorectal carcinoma (Cell Line Ontology, CLO_0009104)
Set type: cell line
Association: gene-cell line associations by differential expression of gene across cell lines
Measurement: gene expression by microarray

High expression (239):
SLC52A3, TIRAP, PEX7, HPSE, TNNI2, CYSRT1, FN3KRP, CYP39A1, ACBD5, DNAJC28, FAM3D, ULBP2, IFNL2, FRMD8, CNBD1, FRMD3, GRHL3, OVOL1, ZG16B, ENPP4, MTRES1, TNFSF15, HINT3, RFX5, CYP4F2,
FUT6, GINM1, DOK7, SLC60A1, RPTN, CT83, IL20RA, LOC100129620, CDNF, RAB9A, TSPAN1, MUC5B, LOC100505478, AHI1-DT, SMPX, SYT8, CATSPER3, NCOA7, AHI1, PPP2R2A, CYP4F12, TJP3, IL17RB, SLC66A2, DDX47,
SPIC, TMEM59, BCAR4, LRFN3, SECTM1, FGFBP1, MAGEB6, POFUT3, CES4A, TMEM213, PTTG1IP, SCARA3, FER, RNF146, CENATAC, COPS4, LCE3D, LORICRIN, PSCA, CSF2RA, SLC6A14, SP140L, TRPV4, DYNLT2, STATH,
SLC8B1, RSPH3, LIPH, NUP43, CES3, ANXA11, LOC339593, LRRC57, OOEP, BARX2, CXCL16, MYBPC1, FUNDC1, STAG1, CYP4Z1, TMBIM4, LMBRD1, LGALSL, TRAF4, FBXO2, FUT3, SPATA1, ZUP1, NT5C2, CCDC120,
SLPI, S100P, ADIPOQ, KCNRG, C1orf159, SEC24B, HRH1, MRGPRX3, KATNA1, BTD, F9, NRDE2, ZNF365, INPP1, RNF217, IST1, PRPSAP1, TPD52L1, BORCS5, TTC22, TYW5, ABHD11, CEACAM7, ECHDC1, NPY1R,
HTN3, LOC100506406, KIAA0513, PRSS30P, TET2, HERC6, GCHFR, STAG3L4, PDSS2, TACC2, AGFG2, TNFRSF10A, LOXL4, SLC10A2, STS, FLJ20712, NSF, DCAF4L1, DHX32, RNF103, TRIP10, NR3C2, RNF207, MARVELD3, LYG1,
PLA2G7, MRGPRX2, MIEF2, ILDR1, CNNM2, PERP, LINC00589, MYL2, FGFBP2, CNKSR1, SH2D1B, RASSF7, ADIRF, AVP, ATP13A5, RETREG1, LY6G6C, WFDC13, BTC, MANSC1, USF1, LYSMD4, RUSC1, LDHD, RAB17,
SMG7-AS1, CTPS2, FILIP1, LRAT, COG7, NUDT16L1, TMEM61, KLHL27, NBPF3, REG1A, PXMP4, BRD8, SERPINB5, CLCA4, MUC1, THUMPD3, EHF, PNPLA2, IFNL1, CBY1, MRAS, FAM9B, MARVELD2, HSBP1L1, TSLIG3C,
LOC284578, CLDN8, PLA2G10, CDH5, CYP4V2, TRMT44, BEND7, SLC35C1, MCM9, GNPDA2, KLKB1, CYP4B1, SLC9A2, BICDL2, CHDH, CD99P1, POMT1, SLC22A5, EPB41L4A, ACKR5, PPP4R2, CLU, CALHM4, LOC100506272, ALDH8A1,
PHF10, PI3, TMEM196, AGAP11, AIG1, MOGAT1, PHKG2, CYP21A2, TDRD6, RTTN, TBX19, MMAA, COBLL1, NFU1

Low expression (226):
OXSR1 COX7A2L REG3A GPR62 LOC100505515 ZNF281 CXCL14 PPP1CB ZRANB2-AS1 CLASP2 NUBPL SPDYE1 ARMCX4 KCNT1 ELAPOR1 LINC01558 SMARCC1 GRIK3 LOC730236 ACVRL1 MSH2 SHMT2 ASGR2 SENP3 CALR3
MSH6 CPB2 GPR52 UTP25 P2RY13 KRABD4 KLK1 CHML OPRK1 LINC01553 IMPG1 PLXNB3 PRR11 ROS1 EFS TUBA4B KLHL40 FOXK1 RCSD1 SPINDOC ZNF599 NOX4 RCVRN CHL1-AS2 TUG1
PGLYRP2 CLRN1-AS1 NSL1 HMGB2 C19orf44 GML HOXD12 MUC7 TARS2 TUSC7 KIR3DL1 TRAC IVD C8B RDH12 NPRL2 PRDM14 GKN1 ATF2 NIPAL4 ZNF160 GOLGA4 ADSL BAP1 ANGEL2
SIKE1 ELOA EID2B SKIC3 CNTN1 SQLE GRAP HLA-A EXOSC7 RAD54L2 RECQL TAF1B CASP16P THADA IGF2-AS IL33R GARIN3 P3H1 CANX A1BG-AS1 TOP3B VMA21 LOC100506679 IMPA1 SEPTIN12
LOC143188 SPPL2C PPM1G LINC00862 PCDHA9 SIM1 H3C3 ZNF324B H1-9P SMYD2 CPB1 B9D2 KIF7 MARCHF6 SLC38A7 IGSF22 ZNF445 COMMD6 FLJ41757 PAAF1 CRYGC ZNF655 PFKP PLCZ1 PRG4
IRGM NRAS JAK1 STX2 RTL9 TRAV8-6 NCBP2 GNAT1 BTK LOC100128361 RFT1 CHRNB4 SLC15A3 TRAF5 RPS6 PRR30 ZCCHC18 XCR1 TNIP3 TMEM131L HOXC12 EML4 IMPDH2 LINC00619 LOC284294
COX6A2 CATSPER2 KLK13 IFNA5 ITPRIPL1 MORN1 PURB EIF1B NPHS2 TBX4 TTPAL CCDC106 LOC100506289 C9 C1QTNF12 BTN2A2 ZNF516 GALP RBM12B GIMAP8 COX4I2 ADORA2A-AS1 NT5DC2 ZNF843 SYT15
GSPT1 GRAMD1A VSIG2 MAN2A1 LOC100505622 RBM15B PCBP1-AS1 TMEM59L SCD AMBP SERPINB10 SCUBE1 ST3GAL2 RIIAD1 PHTF1 GCN1 SKA2 CISH GCNT7 PECAM1 WNK4 KCNAB3 CCDC88A LGALS14 ATXN7L2
C4orf17 GPR132 CLIP3 CCT3 CD160 DMAC1 S1PR5 LOC285095 HIPK1 ADCYAP1R1 POT1 LOC100129034 KRTAP2-4 RNASE2 MFHAS1 SEMA4A NLRP6 PURA ZNF135 UQCRC1 UHMK1 FLOT2 SLC14A2 PM20D1 SLC22A2
P2RX3
